ZNF285 (zinc finger protein 285)
Homo sapiens, ChEA3 tissue library, hematopoietic

Content: genes co-expressed with the factor in samples of this tissue

Co-expressed genes (300):
RP1-101K10.4, ASNSP6, TEX28, MOXD2P, CRYGN, OR11H12, RP11-716D19.1, RP11-440G2.2, RP11-313I2.6, MDFIC, APOBEC1, CTD-2358C21.2, MTND2P7, MTCO1P49, PIGBOS1, ATP1A4, NYX, LLGL2, EFCAB11, CTD-2132H18.3, AC098614.2, U82695.9, ANKRD42, GNAL, CH17-333M13.1,
RP6-166C19.14, ACTRT1, RPS18P1, DYRK1B, C22orf31, POTEI, SPATA31F2P, OPN5, SYT12, FAM177A1P1, ATP2B3, GNRHR2, NWD1, KCNA7, RP11-118B18.3, TMEM45B, RP11-386I23.1, RP11-700P18.2, RP11-551G24.3, CTD-2516K3.3, LINC02914, SIGLECL1, OR51A9P, RP11-707M1.9, SYTL2,
RP11-340C20.3, DYNLT3P1, DPRXP6, RPL3L, DGAT2, AP3B2, RP11-468O2.1, RCC2P1, CASP16P, OR5BN2P, SRIP3, DLGAP2, MAP3K15, EPHX4, RP11-153I24.5, RDH16, RP11-753C18.8, RP13-77O11.12, MTND4LP20, AC093084.1, ACTRT2, IGLJ5, VN1R28P, RP11-366M4.18, KRTAP10-13P,
LARP7P4, OR8D2, RP11-448K10.1, AC011242.5, RP11-402P6.9, KLK8, RPS28P1, RP1-253B10.2, IGHVII-30-43, HOXD11, RP11-710E1.1, CTD-3088G3.8, RP11-402P6.15, AP001425.14, RPH3A, SSX11P, TRDN, RP11-325O24.2, ZNF486, TMPRSS15, TCTN1, RBMXP2, POU5F1P7, MRPS5, NDUFB9P1,
RP11-588F10.1, ACE2, OR51K1P, AC107081.1, EYA4, ITPRID1, CLIC5, L2HGDH, CDADC1, RARB, SSH1, RENBP, ESCO1, PAQR8, RP11-41L14.1, GSDMA, SCN3A, SLC26A11, ABC7-42404400C24.1, SLC22A25, ZNF321P, SRIP2, CCDC90B, RBM22P13, FAM228B,
COLEC10, MTCL2, KIFC3, SPATS2, FOXP1, ZNF771, CTD-2369P2.10, DMKN, CEACAM16, COL20A1, AC007394.3, BTF3P11, CCDC140, KLRD1, RBMXP1, ADGRG2, TRAV36DV7, HSD17B1, RP11-511B7.1, SETMAR, ELOA3DP, RP11-123J14.1, RP11-560O20.1, GPR157, FGF13,
PCSK1, AVIL, ZNF736P2Y, RBFA, RP11-268G12.2, UTS2B, RP11-240E2.2, TSGA10, RP11-718B12.1, RP11-252A24.2, LARGE1, RP11-338O1.3, FHAD1, ST13P14, EFCAB3, SPINT3, POTEC, CTPS2, PDLIM1P1, SEPTIN4, STAP1, TNFRSF19, HTRA4, GGNBP2, RP13-643D4.1,
RP11-408E5.4, ZNF705A, OR52K2, H2BC26, FRRS1L, CIBAR2, TAC1, TSPY13P, NSUN5P1, PNLIPRP1, ZNF519, TTC1, OR2Y1, SLC46A1, ZFAT, AC009310.1, MSH2, SMARCA2, HTR5A, MIOX, SPACA9, C12orf60, ZNF471, SCIN, RP11-321E2.12,
KIAA1328, CNDP1, APLP1, BARX2, DEPDC1B, MBL2, LGALS4, NIT1, ARL10, RPL21P50, AOX1, ST8SIA5, PLA2G2F, KCNF1, SAG, CETN1, RP11-402P6.13, CYP46A1, TMEM212, PACRG, MYO15A, TLCD5, SETD5, RP11-310N16.1, TRIM4,
ADGRD2, TEKT5, COPS7B, NXN, NUBPL, SERAC1, RP11-217O12.1, RP11-101E5.7, CTB-167G5.6, SLC9B1P2, C16orf89, EDDM3B, ADAMTSL3, FBXO48, POM121L4P, KIF6, KCNJ6, SHANK1, ZNF431, FOXK1, SRARP, TNFRSF9, ATP1B2, RBMXP4, SHISA9,
PMP2, MMP16, MTCO3P31, COX5BP8, RPUSD4, GUCY2GP, RP11-15P13.1, ETFBKMT, ZNF200, XKR9, GRIK2, PAAF1, CTD-2351A8.1, RP11-106E7.1, OSTF1P1, RPS3AP50, NFU1P2, HHLA2, ADAD1P2, RP11-515E23.1, SIGLEC20P, C13orf42, SLC9C1, HMGB1P19, RP11-111G20.3,
RP11-551L14.4, RPL31P3, ACOT11, BMAL2, ACBD5, RP11-18O15.1, AMN1, SIGLEC11, CFAP69, SFMBT1, RPL9P31, LRWD1, CTD-2200P10.1, SLC35E3, MIPOL1, PMCHL1, EXTL3, RP11-543F8.3, ZNF20, SLC1A6, EMC10, PROSER3, RP11-111M22.2, IGHVII-20-3, IL23R
